Phenotype: abnormal histone H3-K9 trimethylation at centromere inner repeat during vegetative growth
Species: Schizosaccharomyces pombe
Database: PomBase single-locus phenotype annotations
Description: A cellular process phenotype observed in the vegetative growth phase of the life cycle in which the trimethylation of lysine at position 9 of histone H3 in centromere inner repeat regions is abnormal.
Identifier: FYPO:0000865
Synonyms: abnormal histone H3 K9 trimethylation at centromere inner repeat during vegetative growth; abnormal histone H3-K9 trimethylation at centromere imr during vegetative growth; abnormal histone H3-K9 trimethylation at centromere inner repeat region during vegetative growth; abnormal histone H3K9 trimethylation at centromere inner repeat during vegetative growth; abnormal histone H3K9me3 at centromere inner repeat during vegetative growth; abnormal histone lysine H3 K9 trimethylation at centromere inner repeat during vegetative growth
Parent terms: is a abnormal histone H3-K9 trimethylation at centromere during vegetative growth
Child terms with annotated genes: increased histone H3-K9 trimethylation at centromere inner repeat during vegetative growth (1); decreased histone H3-K9 trimethylation at centromere inner repeat during vegetative growth (3)

Genes whose perturbation gives this phenotype (1):
- spt6 (transcription elongation factor Spt6): spt6-1 (partial_amino_acid_deletion, Not assayed or wild type, Chromatin immunoprecipitation experiment) PMID:21844224

Further genes annotated to more specific terms (4):
lsd1, msc1, ers1, mlo3
